Organism: Rattus norvegicus
Source: Alliance of Genome Resources disease annotations
Evidence codes: IEA electronic annotation

Associated genes (1):
- Mras (muscle RAS oncogene homolog): implicated via orthology, IEA based on MRAS (Hsa)

Disease: Noonan syndrome 11
A Noonan syndrome characterized by clinical characteristics of Noonan syndrome, varying impairment of intellectual development, and cardiac hypertrophy that has material basis in heterozygous mutation in the MRAS gene on chromosome 3q22.3.
Identifier: DOID:0112169
Synonyms: MRAS-RELATED CONDITION; NS11
Parent terms: is a autosomal dominant disease; is a Noonan syndrome
